Organism: Rattus norvegicus
Source: Alliance of Genome Resources disease annotations
Evidence codes: IEA electronic annotation

Associated genes (16):
- Edn1 (endothelin 1): marker via orthology, IEA based on EDN1 (Hsa)
- Cat (catalase): marker via orthology, IEA based on CAT (Hsa)
- Ager (advanced glycosylation end product-specific receptor): marker via orthology, IEA based on AGER (Hsa)
- Icam1 (intercellular adhesion molecule 1): marker via orthology, IEA based on ICAM1 (Hsa)
- Igfbp6 (insulin-like growth factor binding protein 6): marker via orthology, IEA based on IGFBP6 (Hsa)
- Apoa4 (apolipoprotein A4): marker via orthology, IEA based on APOA4 (Hsa)
- Serpinf1 (serpin family F member 1): marker via orthology, IEA based on SERPINF1 (Hsa)
- Capn5 (calpain 5): implicated via orthology, IEA based on CAPN5 (Hsa)
- Hgf (hepatocyte growth factor): marker via orthology, IEA based on HGF (Hsa)
- Kng1 (kininogen 1): marker via orthology, IEA based on KNG1 (Hsa)
- Lta (lymphotoxin alpha): implicated via orthology, IEA based on LTA (Hsa)
- Il6 (interleukin 6): marker via orthology, IEA based on IL6 (Hsa)
- Kng2l1 (kininogen 2-like 1): marker via orthology, IEA based on KNG1 (Hsa)
- Bdnf (brain-derived neurotrophic factor): marker via orthology, IEA based on BDNF (Hsa)
- Fgf2 (fibroblast growth factor 2): marker via orthology, IEA based on FGF2 (Hsa)
- Lrp5 (LDL receptor related protein 5): implicated via orthology, IEA based on LRP5 (Hsa)

Disease: neovascular inflammatory vitreoretinopathy
A retinal and vitreous disease characterized by ocular inflammation, vascular dropout, large spots of hyperpigmentation, neovascularization of the peripheral and posterior retina, vitreous hemorrhage, and retinal detachment that has material basis in heterozygous mutation in the CAPN5 gene on chromosome 11q13.5.
Identifier: DOID:9719
Synonyms: ADNIV; CAPN5-RELATED CONDITION; neovascular inflammatory vitreoretinopathies; neovascular inflammatory vitreoretinopathy, autosomal dominant; proliferative vitreoretinopathies; proliferative vitreoretinopathy
Parent terms: is a retinal disease; is a vitreous disease
